Cancer cell, Biliary tract, Cholangiocarcinoma
Homo sapiens, CellMarker 2.0

Cell Ontology: CL:0001064
Papers: Targeting tumor-associated macrophages and granulocytic myeloid-derived suppressor cells augments PD-1 blockade in cholangiocarcinoma. The Journal of clinical investigation 2020 (PMID 32663198)
Tissue: Biliary tract
Condition: Cholangiocarcinoma

Marker genes (2):
- CK-19: experiment (PMID 32663198)
- pan-keratin: experiment (PMID 32663198)
